Organism: Homo sapiens
Source: miEAA, miRPathDB GO Biological process mature

microRNAs (3):
- hsa-miR-125a-5p
- hsa-miR-183-5p
- hsa-miR-615-3p

microRNA set: negative regulation of proteolysis involved in cellular protein catabolic process
